# Eye_CT2_Bipolar Cell

Organism: Homo sapiens
Source: Harmonizome dataset HuBMAP ASCT+B Annotations
Set type: cell type
Association: gene-cell type associations from curated genetic association studies
Measurement: association by various assays and literature curation

Genes (8):
- CABP5 (calcium binding protein 5)
- GRIK1 (glutamate ionotropic receptor kainate type subunit 1)
- GRM6 (glutamate metabotropic receptor 6)
- OTX2 (orthodenticle homeobox 2)
- PRKCA (protein kinase C alpha)
- TRPM1 (transient receptor potential cation channel subfamily M member 1)
- VSX1 (visual system homeobox 1)
- VSX2 (visual system homeobox 2)

Link: http://purl.obolibrary.org/obo/CL_0000748
